complete but unequal mitotic sister chromatid segregation with unseparated chromosomes
Schizosaccharomyces pombe, PomBase single-locus phenotype annotations

A cellular process phenotype in which mitotic sister chromatid segregation results in the division of chromosomes into two distinct unequal masses containing unseparated sister chromatids, located at or near the ends of an elongated mitotic spindle.

Identifier: FYPO:0005739
Parent terms: is a complete but unequal mitotic sister chromatid segregation

Genes whose perturbation gives this phenotype (2):
- ark1 (aurora kinase): ark1delta (deletion, microscopy) PMID:11792803
- cka1 (serine/threonine protein kinase Cka1): cka1-372 (amino_acid_mutation, Not assayed or wild type, microscopy) PMID:30635402
